# four-way junction DNA binding

Organism: Xenopus laevis
Source: Gene Ontology annotations
Aspect: molecular function
Evidence codes: ISS sequence or structural similarity

Binding to a DNA segment containing four-way junctions, also known as Holliday junctions, a structure where two DNA double strands are held together by reciprocal exchange of two of the four strands, one strand each from the two original helices.

Genes annotated directly (1):
- blm.S (Bloom syndrome RecQ like helicase S homeolog): enables, ISS

Identifier: GO:0000400
Synonyms: Holliday junction binding
Parent terms: is a DNA secondary structure binding
